GO term: negative regulation of neuron projection arborization
Species: Homo sapiens
Database: Gene Ontology annotations
Description: Any process that stops, prevents or reduces the frequency, rate or extent of the process in which the anatomical structures of a neuron projection are generated and organized into branches.
Identifier: GO:0150013
Synonyms: negative regulation of neurite arborization; negative regulation of neurite branching; negative regulation of neuron projection branching
Parent terms: is a negative regulation of cell projection organization; is a negative regulation of developmental process; is a regulation of neuron projection arborization
Regulates: negatively regulates neuron projection arborization
Aspect: biological process
Evidence codes: ISS sequence or structural similarity

Genes annotated directly (1):
- SPRY3 (sprouty RTK signaling antagonist 3): involved in, ISS
